Organism: Homo sapiens
Source: Alliance of Genome Resources disease annotations
Evidence codes: IEA electronic annotation

Associated genes (2):
- APC (APC regulator of Wnt signaling pathway): implicated via orthology, IEA based on Apc (Dme), Apc2 (Dme)
- APC2 (APC regulator of Wnt signaling pathway 2): implicated via orthology, IEA based on Apc (Dme), Apc2 (Dme)

Disease: gastrointestinal adenoma
Identifier: DOID:4147
Synonyms: GI adenoma
Parent terms: is a gastrointestinal system benign neoplasm; is a adenoma
